Organism: Caenorhabditis elegans
Source: WormBase phenotype annotations

Genes whose perturbation gives this phenotype (90):
- acs-5 (Long-chain-fatty-acid--CoA ligase): (RNAi) WBPaper00031915
- ser-3 (G-protein coupled receptors family 1 profile domain-containing protein): (RNAi) WBPaper00028762
- cyp-33E2 (CYtochrome P450 family): (RNAi) WBPaper00038127
- kqt-1 (Potassium voltage-gated channel subfamily KQT member 5): (allele) WBPaper00050613
- ZK1290.18 (ncRNA): (allele) WBPaper00032067
- dct-1 (NIP3 homolog): (RNAi) WBPaper00051079; (RNAi) WBPaper00058882
- imp-2 (Intramembrane protease 2): (RNAi) WBPaper00024460
- lem-2 (LEM protein 2): (allele) WBPaper00059881
- Y71H2AL.2 (CX domain-containing protein): (RNAi) WBPaper00040984
- ceh-19 (Homeobox protein ceh-19): (allele) WBPaper00041911
- cpt-6 (Choline/carnitine acyltransferase domain-containing protein): (RNAi) WBPaper00031915
- H30A04.2 (ncRNA): (allele) WBPaper00003907
- acox-1.4 (Acyl-coenzyme A oxidase acox-1.4): (RNAi) WBPaper00031915
- unc-2 (Voltage-dependent calcium channel type A subunit alpha-1): (allele) WBPaper00001709
- malt-1 (Mucosa-associated lymphoid tissue lymphoma translocation protein 1): (allele) WB:WBVar02159405
- T06A10.108: (allele) WBPaper00051184
- tni-4 (Troponin I 4): (RNAi) WBPaper00025009
- daf-1 (Cell surface receptor daf-1): (allele) WBPaper00032082
- acs-4 (long-chain-fatty-acid--CoA ligase): (RNAi) WBPaper00031915
- nfi-1 (Nuclear factor I family protein): (allele) WB:WBVar00241194
- calu-1 (EF-hand domain-containing protein;Reticulocalbin-3): (allele) WBPaper00035135; (RNAi) WBPaper00035135
- C02C6.16: (allele) WBPaper00002892
- unc-26 (Synaptojanin): (allele) WBPaper00001709
- elc-2 (Elongin-C): (allele) WBPaper00053515
- dbd-5 (uncharacterized protein): (RNAi) WBPaper00006039
- snt-1 (C2 domain-containing protein;Synaptotagmin-1): (allele) WBPaper00001709
- mel-46 (ATP-dependent RNA helicase;Helicase C-terminal domain-containing protein): (allele) WBPaper00051184
- eat-20: (allele) WBPaper00003907
- cst-1 (Serine/threonine-protein kinase cst-1 37kDa subunit): (RNAi) WBPaper00027662
- hsp-6 (Heat shock protein hsp-6): (RNAi) WBPaper00028954
- glr-7 (GLutamate Receptor family (AMPA)): (RNAi) WBPaper00041278
- nanp-1 (Phosphoglycolate phosphatase): (allele) WBPaper00001709
- daf-9 (3-ketosteroid oxygenase;Cytochrome P450): (allele) WBPaper00005086
- phb-2 (Mitochondrial prohibitin complex protein 2): (RNAi) WBPaper00006039
- kqt-3 (Potassium voltage-gated channel subfamily KQT member 1): (allele) WBPaper00057077
- daf-4 (Cell surface receptor daf-4;Serine/threonine-protein kinase receptor;receptor protein serine/threonine kinase): (allele) WBPaper00032082
- unc-51 (Serine/threonine-protein kinase unc-51): (RNAi) WBPaper00058882
- spl-1 (Sphingosine-1-phosphate lyase): (RNAi) WBPaper00005941
- egl-4 (cGMP-dependent protein kinase;cGMP-dependent protein kinase egl-4): (allele) WBPaper00027171
- unc-11 (Phosphatidylinositol-binding clathrin assembly protein unc-11): (allele) WBPaper00001709
- eat-2 (Neuronal acetylcholine receptor subunit eat-2): (allele) WBPaper00001709; (allele) WBPaper00043981; (RNAi) WBPaper00026638
- hlb-1 (Liprin-beta homolog): (allele) WBPaper00033002
- sqt-3 (Collagen triple helix repeat protein;Cuticle collagen 1): (allele) WBPaper00003348
- nhx-2 (Na(+)/H(+) exchanger protein 2): (RNAi) WBPaper00006186; (RNAi) WBPaper00040984
- crn-7 (Cell-death-related nuclease 7): (allele) WBPaper00029366
- adk-1 (Adenosine kinase): (RNAi) WBPaper00040984
- eat-6 (Sodium/potassium-transporting ATPase subunit alpha): (allele) WBPaper00031996; (allele) WBPaper00050508
- apy-1 (Apyrase apy-1): (RNAi) WBPaper00031456
- daf-7 (Dauer larva development regulatory growth factor daf-7): (allele) WBPaper00032082
- ulp-4 (Ubiquitin-like protease 4): (allele) WBPaper00045692
- hmgs-1 (Hydroxymethylglutaryl-CoA synthase): (RNAi) WBPaper00045692
- wrn-1 (ATP-dependent helicase wrn-1): (allele) WBPaper00058882
- eat-4 (Major facilitator superfamily (MFS) profile domain-containing protein;putative vesicular glutamate transporter eat-4): (allele) WBPaper00031570; (allele) WBPaper00032082
- itr-1 (Inositol 1,4,5-trisphosphate receptor itr-1): (allele) WB:WBVar00249924
- mps-4 (MinK-related peptide, potassium channel accessory subunit protein 4): (allele) WBPaper00029366
- cst-2 (Serine/threonine-protein kinase cst-1): (RNAi) WBPaper00027662
- dgk-1 (Diacylglycerol kinase): (allele) WBPaper00032082
- 21ur-15508 (ncRNA): (allele) WB:WBVar00241194
- unc-10 (Rab-3-interacting molecule unc-10): (allele) WBPaper00001709
- bah-2 (Glycosyltransferase family 92 protein): (RNAi) WBPaper00040984
- unc-18 (Acetylcholine regulator unc-18): (allele) WBPaper00001709; (allele) WBPaper00059359
- eat-3 (Dynamin-like GTPase OPA1, mitochondrial): (allele) WBPaper00001709
- gas-1 (putative NADH dehydrogenase): (RNAi) WBPaper00040984
- frh-1 (Frataxin, mitochondrial): (RNAi) WBPaper00041842
- cha-1 (Choline O-acetyltransferase): (allele) WB:WBVar00095135
- tph-1 (Biopterin-dependent aromatic amino acid hydroxylase family profile domain-containing protein): (allele) WBPaper00032067; (RNAi) WBPaper00041278
- drl-1 (Protein drl-1): (RNAi) WBPaper00040984
- ftt-2 (14-3-3 domain-containing protein;14-3-3-like protein 2): (RNAi) WBPaper00040984
- inx-6 (Innexin-6): (allele) WBPaper00005996
- H41C03.1 (CRAL-TRIO domain-containing protein): (RNAi) WBPaper00040984
- shc-1 (SHC-transforming protein homolog 1): (allele) WBPaper00032241
- ser-7 (G-protein coupled receptors family 1 profile domain-containing protein): (RNAi) WBPaper00028762
- exp-2 (BTB domain-containing protein): (allele) WBPaper00029366
- dyn-1 (Dynamin): (allele) WBPaper00002892
- kars-1 (Lysine--tRNA ligase): (RNAi) WBPaper00040984
- eat-1: (allele) WBPaper00001709
- egl-8 (1-phosphatidylinositol 4,5-bisphosphate phosphodiesterase;1-phosphatidylinositol 4,5-bisphosphate phosphodiesterase beta egl-8;Phosphoinositide phospholipase C): (allele) WBPaper00031866
- pbo-1 (EF-hand domain-containing protein): (RNAi) WBPaper00040984
- apm-1 (MHD domain-containing protein): (RNAi) WBPaper00004278
- utp-20 (DRIM domain-containing protein): (allele) WBPaper00058882
- osm-7 (uncharacterized protein): (allele) WB:WBVar00090198
- unc-36 (Voltage-dependent calcium channel unc-36): (allele) WBPaper00001709
- shn-1 (Protein shank): (RNAi) WBPaper00037962
- goa-1 (Guanine nucleotide-binding protein G(o) subunit alpha): (allele) WBPaper00032082
- unc-57 (Endophilin-A homolog): (allele) WBPaper00001709
- egl-30 (Guanine nucleotide-binding protein subunit alpha): (allele) WBPaper00031866
- tkt-1 (transketolase): (RNAi) WBPaper00040984
- csb-1 (DNA repair and recombination protein RAD54-like): (allele) WBPaper00060426
- phb-1 (Mitochondrial prohibitin complex protein 1): (RNAi) WBPaper00006039
- dop-5 (G-protein coupled receptors family 1 profile domain-containing protein): (RNAi) WBPaper00028762

Further genes annotated to more specific terms (4):
syd-9, rab-3, eat-8, vav-1

Phenotype: pharyngeal pumping reduced
Pharyngeal pumping motion occurs at a slower rate than control animals.
Identifier: WBPhenotype:0000019
Parent terms: is a pharyngeal pumping rate variant
Child terms with annotated genes: sporadic pumping (4)
